Organism: Homo sapiens
Source: miEAA, NPInter mature

microRNAs (5):
- hsa-miR-34a-3p
- hsa-miR-34c-5p
- hsa-miR-409-5p
- hsa-miR-449a
- hsa-miR-449b-3p

microRNA set: NONHSAG001939
